Cerebral Infarction
Homo sapiens, Harmonizome dataset HuGE Navigator Gene-Phenotype Associations

Set type: phenotype
Association: gene-phenotype associations by automated GWAS curation
Measurement: genetic association by text-mining

Genes (125):
- PON2 (paraoxonase 2)
- LTA (lymphotoxin alpha)
- COMT (catechol-O-methyltransferase)
- IL4 (interleukin 4)
- ANXA1 (annexin A1)
- RNF213 (ring finger protein 213)
- ADAM10 (ADAM metallopeptidase domain 10)
- MMP9 (matrix metallopeptidase 9)
- THBS1 (thrombospondin 1)
- F7 (coagulation factor VII)
- TP53 (tumor protein p53)
- BDNF (brain derived neurotrophic factor)
- CACNA1B (calcium voltage-gated channel subunit alpha1 B)
- GP1BA (glycoprotein Ib platelet subunit alpha)
- AHSG (alpha 2-HS glycoprotein)
- LPL (lipoprotein lipase)
- CX3CR1 (C-X3-C motif chemokine receptor 1)
- IL1A (interleukin 1 alpha)
- HBA1 (hemoglobin subunit alpha 1)
- F5 (coagulation factor V)
- CCL5 (C-C motif chemokine ligand 5)
- CYP4A11 (cytochrome P450 family 4 subfamily A member 11)
- ITGA9 (integrin subunit alpha 9)
- SERPINC1 (serpin family C member 1)
- GSTT1 (glutathione S-transferase theta 1)
- RAMP1 (receptor activity modifying protein 1)
- IL6 (interleukin 6)
- LCAT (lecithin-cholesterol acyltransferase)
- F2 (coagulation factor II, thrombin)
- CCL11 (C-C motif chemokine ligand 11)
- LBP (lipopolysaccharide binding protein)
- EPHX2 (epoxide hydrolase 2)
- ACE (angiotensin I converting enzyme)
- TFPI (tissue factor pathway inhibitor)
- KCNN4 (potassium calcium-activated channel subfamily N member 4)
- PTGS2 (prostaglandin-endoperoxide synthase 2)
- APOH (apolipoprotein H)
- APOE (apolipoprotein E)
- SAA1 (serum amyloid A1)
- HLA-DQA1 (major histocompatibility complex, class II, DQ alpha 1)
- OSBPL9 (oxysterol binding protein like 9)
- TGFB1 (transforming growth factor beta 1)
- FGA (fibrinogen alpha chain)
- ABCA1 (ATP binding cassette subfamily A member 1)
- IGF1 (insulin like growth factor 1)
- LIPG (lipase G, endothelial type)
- APOA5 (apolipoprotein A5)
- TBXAS1 (thromboxane A synthase 1)
- PTGS1 (prostaglandin-endoperoxide synthase 1)
- LDLR (low density lipoprotein receptor)
- NR4A2 (nuclear receptor subfamily 4 group A member 2)
- CYP1A1 (cytochrome P450 family 1 subfamily A member 1)
- SMTN (smoothelin)
- ALOX5AP (arachidonate 5-lipoxygenase activating protein)
- CYP3A5 (cytochrome P450 family 3 subfamily A member 5)
- ADH1B (alcohol dehydrogenase 1B (class I), beta polypeptide)
- EDNRA (endothelin receptor type A)
- LIPC (lipase C, hepatic type)
- APOA1 (apolipoprotein A1)
- F12 (coagulation factor XII)
- NCF1 (neutrophil cytosolic factor 1)
- CYP4F2 (cytochrome P450 family 4 subfamily F member 2)
- TNFSF4 (TNF superfamily member 4)
- NINJ2 (ninjurin 2)
- ADIPOQ (adiponectin, C1Q and collagen domain containing)
- MIR4301 (microRNA 4301)
- FGB (fibrinogen beta chain)
- IL1RN (interleukin 1 receptor antagonist)
- SOD3 (superoxide dismutase 3)
- CYP2C9 (cytochrome P450 family 2 subfamily C member 9)
- MIR491 (microRNA 491)
- DRD2 (dopamine receptor D2)
- APOB (apolipoprotein B)
- VWF (von Willebrand factor)
- PON1 (paraoxonase 1)
- MMP14 (matrix metallopeptidase 14)
- CD40 (CD40 molecule)
- TNFRSF4 (TNF receptor superfamily member 4)
- CPB2 (carboxypeptidase B2)
- HP (haptoglobin)
- AGT (angiotensinogen)
- GCLM (glutamate-cysteine ligase modifier subunit)
- ESR1 (estrogen receptor 1)
- OLR1 (oxidized low density lipoprotein receptor 1)
- NR3C1 (nuclear receptor subfamily 3 group C member 1)
- G6PD (glucose-6-phosphate dehydrogenase)
- PROCR (protein C receptor)
- VEGFA (vascular endothelial growth factor A)
- ITGB2 (integrin subunit beta 2)
- PKD1 (polycystin 1, transient receptor potential channel interacting)
- CCL2 (C-C motif chemokine ligand 2)
- FABP2 (fatty acid binding protein 2)
- PDE4D (phosphodiesterase 4D)
- NOTCH3 (notch receptor 3)
- BRAP (BRCA1 associated protein)
- AGTR1 (angiotensin II receptor type 1)
- CRP (C-reactive protein)
- UCP3 (uncoupling protein 3)
- MTHFR (methylenetetrahydrofolate reductase)
- RETN (resistin)
- PDX1 (pancreatic and duodenal homeobox 1)
- TNF (tumor necrosis factor)
- IL1B (interleukin 1 beta)
- HFE (homeostatic iron regulator)
- TBXA2R (thromboxane A2 receptor)
- MMP3 (matrix metallopeptidase 3)
- MIR196A2 (microRNA 196a-2)
- PTGIR (prostaglandin I2 receptor)
- THBD (thrombomodulin)
- MMP12 (matrix metallopeptidase 12)
- F13A1 (coagulation factor XIII A chain)
- GSTM1 (glutathione S-transferase mu 1)
- NOS3 (nitric oxide synthase 3)
- FGFR4 (fibroblast growth factor receptor 4)
- LGALS2 (galectin 2)
- PAFAH1B1 (platelet activating factor acetylhydrolase 1b regulatory subunit 1)
- EDN1 (endothelin 1)
- PTEN (phosphatase and tensin homolog)
- CYBA (cytochrome b-245 alpha chain)
- FABP1 (fatty acid binding protein 1)
- ITGA2 (integrin subunit alpha 2)
- P2RY2 (purinergic receptor P2Y2)
- ADM (adrenomedullin)
- SERPINE1 (serpin family E member 1)
- PTGIS (prostaglandin I2 synthase)
